Organism: Bos taurus
Source: Gene Ontology annotations
Aspect: biological process
Evidence codes: IEA electronic annotation

Genes annotated directly (1):
- SEMA4D (semaphorin 4D): involved in, IEA

Further genes annotated to more specific terms (7):
- S100A9 (S100 calcium binding protein A9)
- IL1B (interleukin 1 beta)
- STK10 (serine/threonine kinase 10)
- BMP7 (bone morphogenetic protein 7)
- S100A8 (S100 calcium binding protein A8)
- MSN (moesin)
- CD44 (CD44 molecule)

GO term: leukocyte aggregation
The adhesion of one leukocyte to one or more other leukocytes via adhesion molecules.
Identifier: GO:0070486
Synonyms: immune cell aggregation; leucocyte aggregation; white blood cell aggregation; white corpuscle aggregation
Parent terms: is a leukocyte cell-cell adhesion
Child terms with annotated genes: monocyte aggregation (3); neutrophil aggregation (2); lymphocyte aggregation (2)
